# hypertrophic cardiomyopathy 11

Organism: Xenopus laevis
Source: Alliance of Genome Resources disease annotations
Evidence codes: IEA electronic annotation

A familial hypertrophic cardiomyopathy that has material basis in heterozygous mutation in the ACTC1 gene on chromosome 15q14.

Associated genes (2):
- actc1.L (actin, alpha, cardiac muscle 1 L homeolog): implicated via orthology, IEA based on ACTC1 (Hsa)
- actc1.S (actin, alpha, cardiac muscle 1 S homeolog): implicated via orthology, IEA based on ACTC1 (Hsa)

Identifier: DOID:0110317
Synonyms: cardiomyopathy familial hypertrophic 11; CMH11
Parent terms: is a familial hypertrophic cardiomyopathy
